Organism: Drosophila melanogaster
Source: Alliance of Genome Resources curated wild-type expression

Genes expressed here (1):
- eve (even skipped): (embryonic stage 16, immunohistochemistry) PMID:12417636

Structure: larval A1-7-innervating LL1 motor neuron
Larval DO1 motor neuron that innervates a muscle of segments A1-7. Its dendritic arborization occupies the intermediate domain of the ventral nerve cord neuropil. It exits the ventral nerve cord via the anterior root of the intersegmental nerve and innervates the LL1 muscle with type Ib boutons (Landgraf et al., 1997; Hoang and Chiba, 2001). Its soma is found in the segment anterior to the muscle it innervates (Kohsaka et al., 2012).
Identifier: FBbt:00110235
Synonyms: A1-7 MN-LL1 neuron; A1-7 MN4-Ib; A1-7 U5 motor neuron
Parent terms: is a abdominal segment motor neuron; is a larval lateral A1-7-innervating ISN motor neuron; is a larval LL1 motor neuron
